GATA11 (AT1G08010)
Arabidopsis thaliana, AGRIS AtRegNet

DAP-seq targets, PMID 27203113 (2741):
AT1G72250, AT2G18600, AT5G02950, AT4G08091, AT3G44205, chr31, AT2G14878, AT3G28780, AT3G29633, AT1G49560, AT3G28160, ChlAKR, AT2G27580, A/N-InvC, BTR1L, BRC1, CYCA3;4, YUC6, AT2G40070, AT1G10300, AT5G01760, ADF1, AT5G44380, AT5G09445, AT5G09462,
ELF4-L4, AT4G03260, AT2G18162, AT1G45010, GAPC1, AT4G20365, AT5G49100, AT1G67270, AT4G04985, AT4G30170, AT5G08520, RHM1, AT4G06700, AT2G16860, AT2G21160, AT3G53611, DFO, BGLU47, EIF4A1, AT3G46850, HSD3, AT1G29040, AT5G17630, GDPD2, UPS3,
AT5G61920, AT4G15790, AT1G27700, AT4G36032, DDB1A, EIF4B1, TBL41, MNS2, HSPRO2, BLOS2, emb1796, SHN3, AT2G05995, AT1G11440, RWA2, AT5G41401, AT2G16140, AT4G04296, AT2G35850, TPLATE, AT5G28765, AT2G11240, RABC2A, AT2G12461, AT1G04910,
AT2G12410, AT4G36140, MIR319a, AT4G28310, LIP1, NF-YA8, HSC70-1, MYB65, AT4G32470, NUDT11, AT2G31670, AT1G53360, OPR3, PIN1AT, AT1G49032, AT4G24530, PLP8, AT3G53235, AT3G45260, AT1G24095, AT3G18790, AT1G66810, BGLU21, AT3G56590, AT2G07530,
AT1G70209, AT4G26550, AT3G24640, CYP79A4P, iPGAM2, AT3G59650, AT5G05570, AT5G20050, HMGB4, SUP, KLCR1, AT2G28480, AT5G60430, AT5G53330, FAD2, AT4G13100, AT2G05040, AT4G02930, AT5G09443, AT4G13680, AT1G71940, AT1G25510, AT3G44330, ICK6, AT2G44310,
AT5G51630, AT2G41800, EXO70D2, HMGA, SEP1, AT5G64270, AUG3, AT1G62550, AT5G58420, RPA70B, FLA1, AT4G31480, AFB5, AT5G49540, AT3G56750, RAP2.7, AT3G60690, AT5G39493, AT2G17630, AT2G33830, AT5G40800, TOPP2, BSMT1, AT4G14350, PUM11,
AT1G36925, AT4G05160, AT4G38950, AT5G51580, VAMP721, AT5G14230, AT2G33950, AT1G09280, AT1G75760, ANNAT1, TPI, AT3G32029, AT3G30839, EID1, EIF4A-III, AT1G09890, AT4G15040, AT4G06520, AGD7, GGPS6, PDF1.3, AT4G30730, AT3G29265, CYP81F3, CAT3,
HB-7, AT3G41768, AT2G17305, GSTU13, FAD3, AT1G69160, RD26, AT3G32445, AT3G60965, PP2CA, CDPK19, SCL13, AT2G01900, AT1G64530, AT5G37442, HTA7, AT1G53180, NSF, AT5G39330, ckl3, AT3G15550, D6PK, AT1G09330, TBL15, AT5G66840,
AT2G23870, AT3G61020, RPS14, AT2G17020, AT1G61770, DPBF2, CYCB2;1, MSRB7, PPR336, AT2G01818, emb1579, AT4G26600, GEX2, MYB100, NUDT16, EDA32, TIM50, AT5G16500, CLC-B, NHL2, JAX1, AT2G36350, GXMT1, AT3G07460, AT4G19006,
AT5G57035, maMYB, AT5G36000, BGLU11, CYP88A3, AT3G02930, MEA, EIF4B2, AT2G15650, AT1G53660, AT5G03510, c-NAD-MDH1, UGD2, AT3G61898, AT4G33640, ADK1, CESA1, VAR3, AT4G26960, AT2G24696, AT5G08200, AT5G01800, AT4G04190, AT5G49665, SADHU2-1,
AT5G64910, AT1G78265, AT5G41630, AT1G63855, AT3G06870, EDR2, SAPX, SADHU4-1, PR5, AT1G29060, CAF1b, NF-YC8, SP1L3, AT1G55964, SGA2, RABA4a, AT4G18395, AT5G56980, AT3G24005, TCP5, AT1G14670, AT5G27230, RING1, AT3G27327, AT2G20060,
WAVH1, TPPF, AT4G13580, NUDT17, XXT5, HAT2, AT2G05915, cICDH, AT2G07806, FH6, AT5G20950, AT4G09360, AT4G08598, DAYSLEEPER, AT1G72416, AT3G50370, AT1G53430, MEE21, AT2G37230, HSBP, AT3G12190, AT2G13463, MYB84, AT5G21900, AT2G16630,
AT1G52420, AT4G14260, YAK1, RLP11, AT1G63220, AT3G25670, AT4G26965, CYP735A2, AT3G43352, AT2G41810, GA2OX2, AT3G08990, TPPD, AT1G43810, GTL1, AT4G09190, AT1G31850, AT2G04280, AT1G42220, AT3G49490, PSBP-2, AT3G23370, ARA4, RBL15, AT5G53480,
AT1G37120, AT5G25400, AT1G48900, AT5G49250, AT5G43670, PAP26, AT5G44820, AT3G46890, AT1G48800, SHM4, AT1G07710, NAC017, AT3G63070, PBE1, AT4G17505, AT1G75400, AT3G05675, MED19A, AGG2, AT1G50970, AT1G80360, GUN4, SEP2, RABH1e, AT5G58720,
AT2G11983, RR1, AT4G00390, AT3G43867, HVT1, ACA4, LpxD2, AT5G02502, AT2G34250, ARR3, AT2G13740, AT3G07230, AT2G34350, MSH2, VPS60.1, AT5G56140, AT1G09980, AT3G59040, AT1G30190, AT5G12450, AT5G52530, APY1, AT1G19370, TRN1, SADHU5-1,
AT1G29790, AT4G34280, UBC16, AT5G61660, AT3G18230, RABH1c, MIR172a, FBH4, SDP6, PUB23, 3xHMG-box2, WOX7, AT5G02430, BGLU22, SQP1, THO1, AT2G23834, AT3G09580, SKU5, AT1G54220, DPD1, AT4G14270, AT3G03130, MIR162a, RABA2c,
AT1G45163, GL2, AT1G62305, AT2G24860, AT4G16451, HB24, CIPK25, AT5G20500, AT5G28740, AT3G28899, AT3G45446, MCC1, AT2G28085, AT5G47360, AT2G19260, NMT1, AT4G22820, ADF5, AT1G18700, AT5G12050, AT1G52360, AT2G36300, SNG1, AT3G43580, RMF,
ABCG34, AT4G35785, AT1G61840, AT1G44760, NPH3, AT1G35830, HYD1, RR3, CESA5, AT3G27325, AT1G13000, AOX1A, AT2G31720, AT1G56700, ELF5A-1, EXO70D3, AT1G54530, AT3G12150, AT1G75800, AT5G37930, AT2G43160, CHX10, AT4G16500, AT3G03240, AT1G12120,
RECA2, XYP1, AT5G14210, NRT1.5, AT2G13274, KAC1, AT1G26200, ACP3, mtLPD2, AT1G42430, ATB BETA, AT1G23440, MYC3, AT5G16300, AT1G76920, AT2G26790, PYR6, UK/UPRT1, AT5G40040, MIR173, AT1G20950, AT4G29270, AT5G26640, AT3G44940, AT2G13630,
AT1G43886, AT4G07744, D6PKL1, AT5G16590, PP2-A13, AT2G31390, TUB4, AGP16, UGT73B3, AT5G19221, AT2G44060, GCP4, MEE11, AT3G45095, AT2G21390, BAG7, AT2G32795, RHM3, SUT2, ARF3, AT3G02430, AT5G15802, AT3G29767, AT3G26510, AT3G10526,
ACX3, AGD6, MIR158a, AT2G20110, RLP9, ATP5, AT3G22970, AT5G52650, AT1G68360, AT1G11560, AT5G53140, AT2G04305, TUB8, AT1G47980, AT5G22660, AT2G09830, KINESIN-13A, AT1G30630, FUM1, AT2G23330, AT3G30393, AT5G17600, RLP51, AT5G43420, ATPD,
AT5G43040, AT2G01008, AT2G44030, AT1G63210, AT1G53210, PCS2, AT3G27230, PDIL1-1, AT5G62560, AT4G32630, AT1G14430, AT1G65220, SUVH7, AT5G46230, AT4G38260, AT4G33590, PUT2, IWS1, AT2G32240, LBD38, AT2G12890, AT1G47885, PKS2, GASA4, SK4,
AT3G42786, HTA13, GPX6, UBQ14, AT5G19097, AT3G46960, AT3G10900, AT3G30510, AT2G41360, TCL2, AT5G18090, AT1G67540, AT1G48750, AT3G32195, AT1G80020, AT5G45290, GGP1, GAUT11, AT3G15530, emb1513, STO, HAP8, MAP3KA, GA2OX4, ERMO2,
PPC1, CYTC-1, AT4G06701, CYP702A7P, AGF1, TRFL9, AT5G09463, AT5G49945, AT-HF, AT4G22235, BGAL8, AT2G43745, SEC61 BETA, AT1G33785, U2.7, WPP2, SOS5, RAB6A, PP2-A11, AT5G38212, TMN1, IMS2, CBL3, XBAT34, AT4G36600,
AT5G20190, PRF1, KIPK, STN8, AT2G34150, TTL1, AT2G13335, PPC3, GCH, AT2G41190, AT2G23820, AT5G15050, AT1G01800, SHA1, AT1G06070, DGL1, AT2G40280, IAA18, AT1G71410, AT1G16858, AT4G06672, BTI2, AT1G54410, AT5G66770, AT3G28865,
UTr7, AT2G05632, AT3G58030, AT1G69828, AXS2, STI, AT3G02070, ATAUX2-11, AT2G21460, AT5G57330, PUB26, AT5G25280, EMB2759, AT2G22720, AT2G41250, AT2G19160, AT3G29410, CLASP, AT3G02960, AT3G25060, AT5G35995, VPS25, AT1G34020, IBR5, AT5G27967,
AT5G41835, AT3G30122, AT3G07320, CDKB2;1, AT4G13495, AT4G35200, PHT4;6, AT1G72220, BPC1, AT1G09645, AT5G42530, EICBP.B, AT1G50580, AT4G02480, SP1L4, AT2G46380, GDI2, AT1G26580, AT1G20670, AT1G21695, AT2G40980, GTG2, IAA1, RCF3, AT3G59130,
AT4G03090, AT3G41761, AT3G13990, AT2G30020, AT1G59710, CRT1a, AT5G35535, CFM2, AT3G45410, AT4G10460, AT2G30550, AT5G42090, AT2G46620, EMB1075, AT2G13547, UBC9, GATA17, AT1G19840, XYL1, AT5G25210, AT4G14805, AME3, AT1G03350, GATA29, TAF2,
CIPK5, AT3G42475, AT4G35940, AT3G29075, FUS9, AT3G03680, AT2G36295, AT5G31807, SDH2-2, AT3G27027, AT5G42860, AT5G15948, AT1G78882, GER2, HB33, MSRB9, AT2G29040, BGAL1, GHS1, SNZ, AT1G79640, AT2G15240, ARF16, KCS10, AT2G05000,
AT4G17150, CYCB1;4, CLPB3, AT1G04930, AT3G30830, UBQ11, EMB93, AT4G38070, CYP79C2, AT5G17440, FBS2, AT5G64130, AT1G51175, AT1G43150, AT1G25480, AT5G20080, AT4G31690, AT2G37960, PRA1.B4, AT1G61860, AT1G76330, PFK5, UXS1, AT5G02480, AT5G61240,
AT1G14210, AT3G59110, AT3G23245, UMAMIT26, RDUF1, AT2G10510, P4H2, TPL, AT3G52330, AT5G35926, FATB, SAR1B, AT1G58010, PAB7, AT1G43690, SAM1, UTR6, ARFA1E, ALPHA DOX2, SR45, ACBP4, ATRER1A, AT4G36648, AT5G18610, MEE53,
WIP1, AKR2B, AT3G02468, MGP3, AT3G15690, ATAF1, AT1G67930, AT1G10410, AT5G60400, AT5G47150, AT3G02160, AT2G37585, ATCES1, CYP71B32, NPSN11, AT2G15270, AT4G17010, HTB9, AT3G43620, AT5G46630, IDD14, AT1G12070, UGP1, AT4G26630, AT5G22794,
GN, PDX1.2, AT5G45428, SADHU3-2, ZEU1, AT1G24160, CYP96A7, AT1G31335, AT1G28850, AT5G44970, AT4G08093, ADK, AT5G37490, STH, AT3G58600, PHT1;1, AT1G05990, AT1G72852, AT2G25430, ATERDJ2A, RABB1a, BES1, CYP86C1, GAUT14, AT2G43490,
MTHFR2, AT5G24318, AT1G44810, CPK23, AT2G07704, AT3G49601, NDPK3, AT1G23500, AT2G01100, AT5G35280, AT3G05755, AT4G31740, AT1G20460, AT2G26680, AT3G26670, RABA4B, NFXL2, DAG2, D6PKL2, MAPKKK17, AT2G06562, AT1G58025, STP1, AT5G02420, AT5G16110,
AT1G04540, CNGC7, AT4G04170, RLP2, AT2G34060, AT3G50337, AT5G13100, AT1G21500, AT2G36720, MKK5, AT3G31312, AT5G42570, AT1G05805, AT3G43432, AT5G39990, AT4G31470, MYB89, PDLP2, SKIP, ALY4, AT5G10960, ORP2A, ACA.l, AT4G01740, RABA1f,
AT4G27020, XYL4, CMT3, RLP44, PLC5, AT4G01910, AT1G22950, SADHU6-1, AT3G03150, bZIP2, AT4G24600, SCPL32, AT5G10980, AT5G08690, AT3G53440, RCN1, CYT1, PGR5, AT1G76660, ARF1, AT3G32040, AT5G53150, AT1G71000, AT1G12990, SMT2,
AT1G57620, AT4G11610, AT4G36770, AT3G13910, AT1G71070, RVE2, AT4G01865, AT3G03776, AT1G48580, AT2G15327, AGP30, AT4G18060, AT5G04390, AT3G58660, AT5G41950, AT5G45240, AT1G14240, SADHU1-2, NPX1, PLIM2b, WRKY7, iPGAM1, KUP7, MBD8, AT1G11572,
AT3G16350, AT3G14800, XXT3, PK3, PTR1, MFP1, AT1G22790, AT1G73602, AT3G09030, ISU1, AT4G14330, AT5G48710, AT4G12850, AT3G43420, AT3G08630, RPB5D, RNR2B, AT1G33910, AT5G29550, CYP86A2, PKDM7D, AT4G07946, TUA2, AT5G12930, DEG7,
AT1G10400, HKL1, ETO1, OXP1, SAG20, AT2G39590, UTR1, AT1G70770, ATSLY1, GUT15, TBL2, MIR822, DAA1, AT1G51400, AT1G52610, AT4G14420, AT3G24460, AT3G50550, AT1G63840, EIN2, AT4G03920, AT5G24890, Hsp70-15, AT1G12500, AT3G62110,
RGP1, MAP70-1, AT2G22070, AT5G24000, AT4G35690, AT1G15270, AT5G37900, AFH1, AT5G06610, AT4G13370, AT5G54760, NF-YA1, HTB2, BSL2, AT3G47330, AT1G29810, AT5G49440, AT3G24760, AT5G08580, AT3G58420, EYE, AT2G01690, AT4G22610, FBH3, AT5G46320,
AT3G42770, AT5G09461, AT1G47640, AT3G23900, AT4G30780, RGP2, AT1G04700, AT1G29200, AT4G18870, AT1G30050, OPT7, MIR166a, AT5G41071, AT3G57440, ALY1, MYA2, AT5G14430, AT2G25120, AT5G57100, AT3G22961, AT4G22285, AT2G39960, CPA, AT5G54970, AT1G23230,
AT3G57980, TH8, PMR6, AFB3, AT4G37950, AT4G24275, ABCI18, AT5G34965, AT4G19900, AT4G17310, AT5G25290, AT4G06710, AT3G11830, ACLA-2, AT3G29550, AT1G45207, AT1G43270, AT1G20970, NCED2, AT1G03010, AT2G34655, ASY1, AT5G42420, HB31, ACT3,
CESA6, AT2G12066, EXO70A1, AL3, AT2G07687, FBR12, AT4G03911, EXO70D1, AT5G28487, FaTA, AT4G23740, AVP1, AT2G03350, AT2G16580, AT5G47440, PGLCT, AT5G09850, AT5G59480, BPS1, AT2G48020, EMB1865, BBX13, AT4G03490, AT3G43350, AT5G56747,
TIC21, TLP1, ENODL19, AT5G42620, AT5G52180, AT1G26330, AT1G76670, AT2G03470, AT1G40104, AT4G11540, AT1G54520, AT3G04930, AT1G52780, AT1G03103, AT2G02970, AT1G25550, AT4G39050, AT1G62090, AT2G04800, AT1G67060, AT1G64300, AT3G42800, GLR2.6, ZW18, AT4G30900,
AT2G15170, Cand7, SUB1, GORK, CDC48, RABG3A, MYB117, AT1G04430, ASIL1, AT3G09000, UDG4, AT1G47740, AT2G04600, AT5G33390, LTP5, AT2G33960, AT1G05730, AT4G18030, PAP13, AT4G22212, PHS2, CLE4, AT2G08986, AT1G31790, AT1G21200,
AT3G51370, VFB2, AT4G27350, AT3G13440, AT2G12385, AT5G51950, PRA1.B1, UBC10, ERF8, AT1G31780, AT3G08670, MS2, RE2, FUM2, AT3G12390, EBF1, AT1G05520, AT1G67920, AT1G69250, PGSIP6, AT1G47310, RGE1, AT3G17100, EXPA19, AT4G13265,
AT4G26450, AT4G11230, AT1G72960, AT1G30200, AT3G13061, MOB1-like, AT2G47360, AT3G55600, GAE6, AT5G07800, CGR3, AT2G44930, AT4G16580, AT2G45780, MIR169b, AT4G08760, OZF1, AT5G38230, TTA2, AT1G54300, CYTC-2, BIM2, RLP48, AT1G27850, UBC6,
AT3G47230, AT5G45095, AT4G29950, AT1G67190, AT3G59170, MSL4, AT1G31240, AT5G32431, PIP5K1, AT2G25250, SQE2, AT4G28570, AT5G34828, AT2G37520, AT4G09120, AT3G57640, PCL1, GSK1, AT1G26610, GRF3, ERS1, AT1G36150, ACP2, AT3G50340, AT3G06240,
RAB18, AT4G05553, AT5G44585, PDIL5-2, NCED4, AT2G36670, AT3G53810, AT5G11242, AT4G08170, RUS6, ADL6, AT3G60110, TOPII, AT2G45403, AT2G26230, PGSIP1, LHT1, AT2G07520, AT5G29708, AT2G26520, AT5G22920, AT5G54780, TOPP9, EPC1, GONST3,
AT5G05830, AT3G21020, HERK2, SNL4, AT4G11550, ATRER1C1, AT2G20250, SOT7, TSO2, AT2G25800, bHLH11, SDH2-1, AT3G17850, EML1, AT1G47570, RIE1, AT1G75510, AT3G42052, PYR1, DAF1, AT1G63510, GLY3, AT4G26470, AT4G12640, AT5G31787,
HB18, EXT3, AT3G07210, PGM3, NF-YB13, AT5G19090, AT5G01430, AT5G46840, CP1, ETP1, AT3G23690, AT5G13845, AT1G46120, AT1G30890, AT5G37010, QUA3, ABCI21, PRA1.B6, MYB119, AT5G64590, AT1G05290, RD21A, AT3G61690, AT5G28824, AT1G44020,
AT4G25670, SIRANBP, AT4G12270, AT1G01260, AT4G39610, AT1G49650, AT2G24300, AT5G06980, AT1G10020, AT4G17850, AT1G35270, AT5G16200, SHY2, AT5G39730, AT3G09915, AT3G15630, ATK3, BEH4, GAPCP-1, PDE135, ASP1, ATBET12, AT5G19120, AT3G28918, GATA26,
AT1G41875, AT3G02910, PK1, AT1G18850, AT3G49810, AT1G64310, APK1A, AT1G22060, VGT1, TBL24, ERD15, AT2G40130, IQD28, RAB1C, HOG1, AAT1, AT3G07790, AT5G50460, AT4G32285, AT1G60890, AT5G04980, AT3G54880, BLI, AT5G41140, AT5G18650,
ADF4, ATX1, AT4G36808, SAUR21, AT1G56140, AT5G40340, AT4G18380, AT2G06000, VPS24.1, TET7, TIC, VPS54, AT3G42680, AT4G08520, SPP1, AT1G29310, AT1G23120, AT1G75460, PAH1, ARR9, AT1G50630, TUB9, BEH3, AT1G72620, AT1G58320,
AUX1, DRT100, CMPG2, ROC3, AT3G49040, RDUF2, UMAMIT30, AT1G76050, AT3G50230, UBC20, CB5-D, ATCTH, AT1G13880, MIR168b, ARA12, AGP9, AT3G30714, AT4G02555, AT1G63860, LSP1, AT1G35890, AT3G57580, THO7, AT1G69910, AGL83,
VPS28-2, ANN5, AT4G03823, AT2G24560, MIR162b, PWD, AT5G28150, AT5G20180, AT5G56810, AT5G47170, ELC-Like, AT5G14440, AT3G06040, AT1G67510, AT2G33320, CRCK1, AT5G08440, AT4G25870, AT1G76550, AT2G30050, HTA11, IQD30, ARF1A1C, MIR156d, AT2G20780,
AT1G12310, TPR3, CDC48C, AT5G64030, AT1G75990, AT3G20260, AT5G67220, NOI, AT5G28672, AT5G66710, SFR2, NRS/ER, AT1G66290, AT3G52060, MLO6, AT5G26680, AT1G51750, CYCA2;4, AT5G21105, ACO1, DL1C, PRN, AT5G47030, AT5G58120, AT1G50470,
Tudor1, AT5G63550, AT1G77790, AT1G49000, AT1G20100, AT5G28050, AT5G58000, AT2G31345, NHX1, AT3G57480, AT2G30362, AT3G29647, AT2G44430, AT1G75860, AT5G51490, AT4G39670, CXE16, AT1G55360, AT3G44425, RAB11c, EXO70H4, TUB6, AT3G04500, AT3G59980, GRF2,
AT4G20880, B160, FAS1, IRX9-L, AT5G27490, AT3G10470, PFN2, ARFA1D, AT2G24760, AT1G57590, UBA1, APX1, AT3G43240, AT2G01680, TBL1, AT3G29255, SAP5, AT3G12350, AT2G20970, AT2G06060, AT5G09450, CML23, RAD54, AG, AT3G51750,
AT2G26100, SAB, AT1G26900, AT3G25150, AT5G66930, AT5G05750, AT3G06590, AT2G44730, PP2A-4, AT1G56530, GG1, HCF136, ATG18G, GRL, AT4G06644, AT3G17998, SAH7, AT2G18490, SETH6, SADHU7-2, PD1, AT1G55700, AT3G60080, MES11, ACT8,
ECA1, AT3G54200, AT1G79990, PMAT2, AGL93, CDKB1;1, RNR2A, MTHFR1, AT4G17100, AT3G59480, AT2G04036, AT1G27190, SLOMO, AT5G11970, AT4G27840, GRF5, ABCB19, AT3G53680, AT1G66800, AT3G25970, JAZ12, MIR827, AT3G49520, HAC5, AT3G15480,
AT1G69030, EXO70H3, RTFL8, AT2G09795, CYP51G1, AT5G18900, AT5G07572, AT3G18535, AT2G25130, AT4G24370, AT3G06035, GMII, AT3G62630, AT2G01010, AT5G28823, AT2G26730, SGR5, ELF4-L2, AT4G09690, AT5G26270, AT5G02760, SCAR2, AT2G01560, SMO2-1, AT1G34420,
SGB1, AT2G07742, ERG28, AT5G19060, AT5G35932, AT5G11980, AT2G12770, AT5G56730, SPDS3, NPR4, AT2G39415, AT3G01170, LBD37, KUP11, CAM8, AT5G02450, PRT1, AT3G46600, ATRX, AT2G34300, ATMDAR2, AT5G56240, UMAMIT37, AT2G41440, AT1G18560,
AT5G29031, AGP7, AT1G42500, PRA1.B2, MCM5, AT3G43090, AT2G34835, AT5G56350, AT4G05505, AT3G49510, NST-K1, AT4G01400, AT5G05190, AT4G06483, AT3G05000, MIR158b, CXE20, AT5G66220, AT1G23100, FUR1, CAX4, TRP1, AT5G31770, AT5G51790, AT3G22270,
AT3G21170, AT3G33058, FAH1, AT2G20625, AT5G01020, ATERDJ3B, AT1G09200, RPL18, AT1G09870, EMB3108, HAB2, MIR849, ARV2, CDF3, AT2G40620, AT2G47320, AT1G05350, AT2G12420, AT2G19572, STIPL1, AT5G14450, AT1G19070, CPK18, AT4G26660, AT4G35320,
STT3B, CSLC5, AT5G33398, AT1G14220, CSI1, AT2G32380, AT5G17080, AGK2, GRP2, AT3G33055, SPPL3, AT5G08680, NADP-ME1, AT1G45688, AT2G01710, AT1G74205, AT5G60170, HAB1, AT2G06045, ARFA1F, HSFB4, AT2G27950, AT5G27095, RABA1c, MUM4,
AT2G33793, AT4G17915, AT4G06551, VHA-A, AT3G10185, AT4G22592, AT3G48880, IPK2BETA, AT1G69760, AT5G34845, AT3G30843, AT2G28980, AT1G02405, AT5G62770, AT1G71900, AT2G05340, EMB3135, TSD2, AT5G28468, AT5G55520, TPPG, WAVE2, GlcNAc1pUT1, MTO3, AT1G31730,
AT2G21380, AT1G51430, AUG5, AT1G56020, AT2G28590, AT5G60570, AT4G12432, AT2G14700, SBP1, PYL1, AT3G60450, AT1G67880, AT5G19510, PLE, AT4G17240, LRB3, AT5G61910, AT3G23300, COI1, SS3, AT4G01240, AT5G28040, AT5G55660, RHA3A, ARI6,
NRPB1, AT5G67620, AT1G48670, AT2G05950, AT4G33400, AT1G35183, AT5G28545, AT1G27921, AT3G25510, AT4G25672, AT4G02110, AT4G08730, AT3G52490, BIP1, AT1G11170, AT5G66810, THO5, RER1B, AT2G18100, AT2G14115, AT4G01920, LOG7, PLC4, AT2G15900, AT5G48480,
FER, AT3G22968, AT5G54661, AT4G17670, AT5G55896, AT1G78620, AT3G57120, AT4G13615, AT4G39600, AT4G34760, CRSH, PPC2, AT5G51180, GXM2, AT3G19300, AT2G46550, GF14 PHI, AT1G66260, AT1G55590, EMB2024, AT1G27752, AT5G42110, AT5G01420, AT1G65985, AT5G17960,
PP2-A8, AT5G03870, STL2P, PLDALPHA1, CCC1, GAS41, AT1G26590, AT4G26170, AT1G34320, AFB2, LBD39, AT1G22190, AT4G18180, PEN2, AT4G09875, AT3G45310, ATG8H, AT5G15810, AT5G64220, ACO3, AT5G28523, AT5G32022, TAFII21, AT2G04495, AT1G14060,
AT3G59070, AT1G69543, AT2G23860, AT4G36130, AT5G50340, AT3G44810, AT3G56870, AT4G36980, AT5G31804, ADK2, PLA-I{gamma}1, AT5G59450, GEM, AT3G30749, AT5G36290, AT3G55780, SWEET14, AT1G61540, AT1G67350, VTI1B, AT3G49710, GTE2, LCR5, AT1G72790, UGP2,
CLC-F, AT4G18501, CPL3, AT1G18540, AT5G04670, AT1G53290, FTRA1, ASPG1, AT3G44430, AT5G07790, SPK1, ACBP6, AT5G51930, RLP38, AT5G11000, AT4G05070, AT2G30740, SKIP4, AT3G43575, CPN10, CYP97B3, AT1G18210, FMO GS-OX5, AT1G30690, AT3G27880,
LURP1, AT3G55410, AT2G15330, AT4G39380, AT2G18420, AT5G28165, AT5G39570, AT3G07810, NAC099, TUA6, AT3G42650, GNA1, AT4G04925, OPT9, RABA2b, CIPK7, AT2G30840, AT1G32520, HCF243, AT5G15546, MYB96, AAC1, ORP3B, AT4G32330, MIR396a,
AT1G33420, BUB3.1, AUF1, AT3G43740, AT1G76940, AT5G21222, CINV1, AT1G66890, VIP3, AT2G28090, AT1G72700, AT2G30350, AXS1, EXO70E1, AT5G62580, COV1, GMD1, AT2G17850, AT1G20735, AT4G02540, AT2G46560, emb2739, AT2G06290, AT3G62580, AT5G22490,
AT1G64870, ADF2, AT5G65560, ERF4, AT4G16330, TRM10, AT5G55290, AT5G54830, AT1G51650, VAG2, GA3OX3, AT5G37730, AT5G25570, AT3G06450, GSL05, AT5G45520, AO4, GRF8, AT1G78040, AT5G57460, SAM-2, AT1G79245, 3BETAHSD/D2, AT3G49720, AT2G16200,
ADS2, BPC2, AT3G05430, GTE7, AT4G12650, AT1G63480, AT1G67760, AT5G35160, AT1G72530, AT1G35220, AT4G23770, ARAD1, AT4G04000, AT3G43110, GSL09, AT3G05280, AT3G07950, AT3G15350, AT1G67590, AT1G69020, BIM3, RAP2.4, AT2G45290, ZAR1, AT1G21740,
AT4G35820, AT3G57760, AT5G02385, ABCG13, AT4G20790, AT4G06646, ACLB-2, ADF3, AT1G17620, AT5G59170, AT1G43330, ORC1A, CB5-E, ORP2B, AGP15, CAT1, UBQ1, ATMIN7, AT5G53340, AT5G25100, AT4G24070, AT1G63750, AT4G08096, BZR1, MIR394a,
STT3A, AT1G16170, AT1G62820, YSL6, TBL14, BT4, RD19, BT5, AT3G29185, AT5G06590, CIP1, MUG2, AT3G60200, AT3G54400, RHD1, AT2G37470, SK18, AT1G55525, AT5G12950, SGR4, AT1G13190, AT1G20760, WOL, UGD3, ATP-PRT2,
ACA7, AT2G17705, GTE8, RK3, CDT1A, AT1G19835, IAA8, AT1G62020, AT1G80690, TUF, AT4G07810, AT4G34450, AT2G29510, AT5G48900, AT3G14740, NST1, AT2G39360, AT4G17940, AT3G08980, AT5G11490, AT4G02760, AT1G69510, PDF2, BZIP28, AT3G02530,
RS40, HO3, AT2G25305, SADHU1-3, ADT4, MUR1, AT2G13320, PAP85, FZR3, AT5G36300, HB6, GID1C, UBQ7, AT1G56060, QUA1, AT3G28715, AT1G70020, PPCK1, SCD1, ORP4C, AT3G16020, AT4G06570, AT3G52630, YSL7, AT4G35380,
AT1G19710, AT5G49280, AT1G54920, AT3G42476, AT3G52760, AT4G02720, PHT3;1, AT5G52620, AT3G42922, VFB1, ABCI16, WIH2, AT5G65440, AT1G33230, AT1G74790, SDF2, STM, SETH3, AT4G32640, AT2G24130, AT5G57340, AT4G38200, AT2G34330, AT4G09790, MEE55,
RLP3, CLC-C, CYCD4;1, CHX12, AT5G49420, TINY2, VMA10, AT1G35255, ZCF37, HSP23.6-MITO, GNC, AT4G13710, PLL4, AT1G74780, AT2G02960, GH9B7, AT1G78880, AT1G61730, APR1, AT1G60070, AT4G26650, AT4G14548, AT4G32020, AT2G10921, AT1G23610,
AT3G13340, AT4G24820, AT4G04980, RAN3, AT5G52420, AT5G33253, CYCA2;3, AT1G32190, AT1G15120, AT3G08890, AT1G26410, AT1G05870, URED, ENOC, AT1G27930, AT2G12390, AT2G13760, SPR1, AHL19, ATGP4, AT2G14940, AT3G08530, AT1G48230, AT5G57887, GONST4,
TCP8, AT5G15190, AT2G18270, CMT2, AT5G63350, AT4G08910, AT1G33470, AT5G13225, AT2G01020, AT2G39750, AT1G57765, CW9, SKIP2, AT3G28140, PP2A-3, AT1G18090, TBP1, AT5G28850, AT4G04693, AT3G43850, AT2G15810, AT3G32340, WRKY58, SAUR36, PI,
AT4G07786, AT2G15017, AT1G08400, CSTF77, AT5G40510, DEX1, AT1G10280, PSAT, VLN1, PP2A-2, AT2G03810, AT1G57720, FdC2, MEE9, AT1G06645, AT1G14560, AT4G24840, AT4G19510, AOR, SPT42, RALFL34, AT2G06400, SIP1;2, AT5G22875, AT3G32180,
AT3G03430, AT4G08092, AT5G35753, AT5G17930, AT4G19239, AT5G13440, TFIIIA, AT5G09270, AT3G62120, AT2G22795, AT2G17540, AT4G07738, ACT7, AT4G12940, AT1G13510, UNE5, VAP27-1, AT3G27570, CEV1, BZIP53, AT1G77770, AT2G41570, AT3G57890, AT5G44220, SVP,
PERK9, GAMMA CAL1, AT1G58390, AT1G36050, ALS3, AT1G31710, AT5G11090, CYP71B12, AT5G32436, ATMS1, AT5G55100, AT5G66675, AT4G00525, AT5G60280, EDS5, AT4G11270, ATHM3, GH9A1, AT3G26100, AT3G43524, ABI1, EDA40, EXPA13, AT2G21840, MPK17,
AT2G28755, AT5G54095, AT3G26050, AT5G29635, AT4G07760, AT5G37360, AT4G39170, AT2G11140, IMPA-5, AT2G01422, ENODL17, AT3G61700, AT1G63230, NRB4, AT3G05100, APS1, AT1G04040, AT2G06180, GAUT10, AT1G34315, AT3G27640, PMM, AT4G37022, AT3G53380, CAP1,
RTFL21, SAR1, AT5G11730, AT2G07880, TOPP5, AT5G55830, GAUT7, RLP7, AT1G62863, MAKR3, AT3G46990, CHR5, PME1, TMN6, AT3G25719, AT1G54385, CAM7, AT1G09660, RS31a, AT4G08220, SLAH2, CLF, AT3G15240, AHP3, ECT5,
SRPK4, ATXR6, AT1G76185, REM22, SCPL27, TCP24, B ALPHA, AT1G78476, ERF3, AT3G48460, AT5G25510, AT4G07950, OPCL1, HIK, AT2G44670, AT2G31370, AT5G42880, AT3G26000, RLM1, AT3G23880, LGO, TTN1, AT4G30260, EMB2756, AT1G59970,
PHYC, AT5G35240, AT1G72020, AT2G23210, AT4G20000, NAC015, AT2G22482, AT5G55790, AT5G35760, AT1G08315, AT5G17190, CYCD3;3, RPS2, AT4G22233, PRE5, AT5G60700, ATGRIP, AT3G13420, AT5G18260, AT3G04860, AT1G56423, ARFC1, HB-1, CARB, HDG3,
PLDP1, AT5G11560, CINV2, AT1G56720, mMDH1, AT4G38932, RR10, AT1G47370, AT3G48760, AT2G16020, AT3G54680, AT5G38250, AT4G18570, AT3G30214, AT5G10340, TUA3, AT2G07000, NCED5, XEG113, AT3G62422, MPK19, AT1G49350, AT1G62975, ABC4, AT4G14360,
PI4K GAMMA 7, AT3G12012, AT3G16760, HSP91, AT5G47480, AT5G38820, iqd2, AT3G06890, AT1G47900, AT1G15015, HAP13, CSLC6, TRFL3, VAMP723, CYP72C1, AT2G07981, AT5G24710, FBA8, CSLD5, UNE7, AT4G14920, AT4G34790, AT3G20510, AGD8, SDP1-LIKE,
HMGB3, 2A6, AT2G46810, PRD1, AT4G24920, AT1G04200, CRY1, AT1G52640, AT2G09860, AT5G44080, SADHU3-1, COL4, DL1, EXPA16, AVA-P1, NET2D, AT5G56020, AT1G03670, WNK3, RBP47B, AT4G26540, AT3G63400, HMGB1, AT1G22610, AT1G64320,
AT4G20290, TUB1, AT5G50420, BRG1, UXS3, MIR156a, AT3G51140, AT1G52910, AT3G50720, AT5G43460, ERD3, AT1G56680, TON1B, PAD1, AT3G10350, AT2G45220, AT1G76640, AT2G30710, NAC077, DiT2.2, AT2G43240, SUA, GOS12, AT1G55840, AT1G64065,
AT1G16025, AT1G64650, AT3G42050, AT1G22040, CHR1, AT2G32070, TBL39, AT2G12430, GDU5, ROC2, DMC1, AT1G16840, AT4G13650, LWD2, ERD14, AT3G44420, CLC2, AT2G15910, AT4G39860, AT5G51440, AT2G02160, AT5G51670, MYB47, AT5G21050, AT4G19950,
AT4G10140, PSRP5, AT3G06570, AT1G70010, AT4G39960, AT2G15292, ATB' DELTA, AT3G63460, NIG, AT1G64450, SPL14, CIPK22, AT2G38240, VHA-A1, CYP71A14, AT3G30803, AT3G41979, AT1G15140, AT5G52280, RDM1, 3xHMG-box1, GATA15, CAM4, GA2, AT4G26990,
AT5G28145, PUB22, AT1G43835, AT3G31945, AT3G04820, AT5G55610, PUB12, AT3G15980, AT5G47390, COB, AT2G18810, AT2G29020, MPK6, IAMT1, AT4G16380, AT1G10750, AT1G02470, AT3G11130, TUB7, AT5G20610, GLR2.3, AT1G73610, AT2G04540, ATC, AT2G27130,
HEI10, AT2G20760, AT5G42150, AT4G06702, AT1G08760, AT3G12010, ERO2, AT5G27160, AT5G09460, HB4, AT1G56660, AP1, AT3G56730, AT5G35910, AT3G44262, AT1G06630, YKT61, SWEET16, AT2G19010, ATCHX1, AT4G38640, AT3G51180, AT1G63740, ABI3, AT4G36640,
AT2G04675, AT1G57775, AT4G02530, AT5G05220, FLA7, PEPC1, TED6, CPK4, AT2G28330, AT5G31821, AT5G07740, AT4G02620, AT3G03550, WRKY36, AT1G63040, COPT5, TRFL1, AT1G80290, AT1G76880, AT4G01925, AT5G49210, AT2G02880, AT1G75560, AT5G62550, AT1G35430,
AT5G66440, TMT1, CCR1, AT2G01023, AT5G27760, AT4G31490, MPK2, AT2G02890, ERF5, GLR2.1, AT4G12200, AT4G03100, CP12-3, RAB1A, AT3G42791, AT4G34880, AT5G22760, AT1G47765, TCTP, AT1G43000, AT5G45700, AT5G16730, AT1G13390, AT4G37685, AT5G66580,
AT4G03750, AT5G66950, AT1G80500, SWEET17, AT1G01230, AT2G47500, AT5G22070, AGL39, AT3G57340, PRSL1, AT3G26260, AOC3, AT1G55175, AT2G47380, ACT2, AT3G30834, NOXY38, AT5G19670, AT5G19760, ACLA-1, AT5G44418, WRKY31, AT4G16695, GR-RBP6, AT1G36105,
AT2G10253, AT3G28720, CPK26, AT4G03695, RLP57, AT5G48460, GRF6, AT5G24200, VHA-C3, AT3G12540, AT1G54740, AT1G79090, AT4G02400, ECT2, AT3G48660, AT1G27540, AT3G51470, AT5G42190, NKS1, Tudor2, AT1G74910, AT1G75150, EMP1, AT2G29210, AT4G07967,
AT5G43020, CNX2, EMB3131, AT5G01215, AT3G13690, RHD4, AT5G64150, AT5G57060, CESA10, AT1G15370, FZR2, CYCA3;2, AIR1, AT4G32120, AT4G38340, AT1G64470, AT3G44280, BCAT3, AT1G75140, MIR403, AT2G07420, BMY3, SEC8, AT2G23790, AT2G02400,
NMNAT, AT1G09130, AT5G43960, AT4G06596, AT5G56040, AT2G24620, AT1G29470, LHCB4.2, MIR168a, FBL17, AT3G10030, IDD16, AT4G02030, MGP2, AT3G09440, NRPB3, AT3G60440, CSLD3, AT1G47860, ERF7, AT1G50440, AT1G12600, ATDAD1, AT1G16860, PGK,
COL3, AT2G16000, MAT3, AT2G24140, AT3G58220, CEF, AT1G18740, AT1G58590, AT1G07520, ATSIK, KCS9, SR45a, AT2G18735, AT4G35750, FRA1, AT3G58310, DAZ2, DIN9, AT3G41762, AT5G44050, AT5G66830, AT4G32030, AT2G03390, AT2G44660, PSAF,
AT3G14172, AT5G66050, RABG3d, AT2G04490, CYP71B11, AT3G29077, AT5G63520, AT5G20885, GH9B5, AT2G02870, AT5G47060, AT5G59945, AT1G61180, AT1G38131, AT1G29785, AT3G23660, AT5G58900, HDG2, AT3G43960, AT4G03565, CCX4, UGT74B1, SMT3, RPA, SLD1,
AT3G58260, AT1G68490, NGA4, AT1G04290, AT4G38040, HTB1, AT1G20795, TUA4, ERD2B, AT1G04890, AT3G58540, WEE1, AT2G42370, AT5G52055, AT5G56520, BGLU15, AT5G12850, APY2, AT2G32580, MKK10, ACT12, SOUL-1, TCP1, AT1G26850, SADHU10-1,
SYP31, AT5G52430, AT4G14305, AT4G02660, AT5G18350, AT4G08510, AT5G10950, AT5G11550, RPS10, AT3G49790, XPL1, AT5G44690, PSBP-1, AT5G35740, AT5G16890, AT3G47940
